nucleotide catabolic process
Homo sapiens, Gene Ontology annotations

The chemical reactions and pathways resulting in the breakdown of nucleotides, any nucleoside that is esterified with (ortho)phosphate or an oligophosphate at any hydroxyl group on the glycose moiety; may be mono-, di- or triphosphate; this definition includes cyclic-nucleotides (nucleoside cyclic phosphates).

Identifier: GO:0009166
Synonyms: nucleotide breakdown; nucleotide catabolism; nucleotide degradation
Parent terms: is a nucleotide metabolic process; is a nucleoside phosphate catabolic process
Child terms with annotated genes: purine nucleotide catabolic process (77); pyrimidine nucleotide catabolic process (25); deoxyribonucleoside triphosphate catabolic process (7); cyclic nucleotide catabolic process (15); ribonucleotide catabolic process (78); diadenosine polyphosphate catabolic process (6); pyridine nucleotide catabolic process (42); flavin adenine dinucleotide catabolic process (1)
Aspect: biological process
Evidence codes: IEA electronic annotation

Genes annotated directly (3):
- UPP2 (uridine phosphorylase 2): involved in, IEA
- UPP1 (uridine phosphorylase 1): involved in, IEA
- NT5E (5'-nucleotidase ecto): involved in, IEA

Further genes annotated to more specific terms (105):
- ADA (adenosine deaminase)
- ADPGK (ADP dependent glucokinase)
- ALDOA (aldolase, fructose-bisphosphate A)
- ALDOB (aldolase, fructose-bisphosphate B)
- ALDOC (aldolase, fructose-bisphosphate C)
- AMPD3 (adenosine monophosphate deaminase 3)
- BPGM (bisphosphoglycerate mutase)
- CDA (cytidine deaminase)
- CNP (2',3'-cyclic nucleotide 3' phosphodiesterase)
- DCTPP1 (dCTP pyrophosphatase 1)
- DNPH1 (2'-deoxynucleoside 5'-phosphate N-hydrolase 1)
- DPYD (dihydropyrimidine dehydrogenase)
- DPYS (dihydropyrimidinase)
- DUT (deoxyuridine triphosphatase)
- ENO1 (enolase 1)
- ENO2 (enolase 2)
- ENO3 (enolase 3)
- ENO4 (enolase 4)
- ENTPD1 (ectonucleoside triphosphate diphosphohydrolase 1)
- ENTPD4 (ectonucleoside triphosphate diphosphohydrolase 4)
- ENTPD5 (ectonucleoside triphosphate diphosphohydrolase 5)
- ENTPD6 (ectonucleoside triphosphate diphosphohydrolase 6)
- ENTPD7 (ectonucleoside triphosphate diphosphohydrolase 7)
- FHIT (fragile histidine triad diadenosine triphosphatase)
- FOXK1 (forkhead box K1)
- FOXK2 (forkhead box K2)
- GAPDH (glyceraldehyde-3-phosphate dehydrogenase)
- GAPDHS (glyceraldehyde-3-phosphate dehydrogenase, spermatogenic)
- GCK (glucokinase)
- GDA (guanine deaminase)
- GNAT1 (G protein subunit alpha transducin 1)
- GPI (glucose-6-phosphate isomerase)
- HINT1 (histidine triad nucleotide binding protein 1)
- HK1 (hexokinase 1)
- HK2 (hexokinase 2)
- HK3 (hexokinase 3)
- HKDC1 (hexokinase domain containing 1)
- HPRT1 (hypoxanthine phosphoribosyltransferase 1)
- ITPA (inosine triphosphatase)
- LDHA (lactate dehydrogenase A)
- MBD4 (methyl-CpG binding domain 4, DNA glycosylase)
- NEIL1 (nei like DNA glycosylase 1)
- NEIL2 (nei like DNA glycosylase 2)
- NNMT (nicotinamide N-methyltransferase)
- NT5C (5', 3'-nucleotidase, cytosolic)
- NT5C1A (5'-nucleotidase, cytosolic IA)
- NT5C1B (5'-nucleotidase, cytosolic IB)
- NT5C2 (5'-nucleotidase, cytosolic II)
- NT5C3A (5'-nucleotidase, cytosolic IIIA)
- NT5DC4 (5'-nucleotidase domain containing 4)
- NT5M (5',3'-nucleotidase, mitochondrial)
- NTHL1 (nth like DNA glycosylase 1)
- NUDT10 (nudix hydrolase 10)
- NUDT11 (nudix hydrolase 11)
- NUDT12 (nudix hydrolase 12)
- NUDT15 (nudix hydrolase 15)
- NUDT16 (nudix hydrolase 16)
- NUDT17 (nudix hydrolase 17)
- NUDT18 (nudix hydrolase 18)
- NUDT3 (nudix hydrolase 3)
- NUDT4 (nudix hydrolase 4)
- NUDT4B (nudix hydrolase 4B)
- OGG1 (8-oxoguanine DNA glycosylase)
- PARP14 (poly(ADP-ribose) polymerase family member 14)
- PDE10A (phosphodiesterase 10A)
- PDE1A (phosphodiesterase 1A)
- PDE2A (phosphodiesterase 2A)
- PDE4A (phosphodiesterase 4A)
- PDE4B (phosphodiesterase 4B)
- PDE4C (phosphodiesterase 4C)
- PDE4D (phosphodiesterase 4D)
- PDE5A (phosphodiesterase 5A)
- PDE7A (phosphodiesterase 7A)
- PDE7B (phosphodiesterase 7B)
- PDE8A (phosphodiesterase 8A)
- PDE8B (phosphodiesterase 8B)
- PDE9A (phosphodiesterase 9A)
- PFKFB1 (6-phosphofructo-2-kinase/fructose-2,6-biphosphatase 1)
- PFKFB2 (6-phosphofructo-2-kinase/fructose-2,6-biphosphatase 2)
- PFKFB3 (6-phosphofructo-2-kinase/fructose-2,6-biphosphatase 3)
- PFKFB4 (6-phosphofructo-2-kinase/fructose-2,6-biphosphatase 4)
- PFKL (phosphofructokinase, liver type)
- PFKM (phosphofructokinase, muscle)
- PFKP (phosphofructokinase, platelet)
- PGAM1 (phosphoglycerate mutase 1)
- PGAM2 (phosphoglycerate mutase 2)
- PGAM4 (phosphoglycerate mutase family member 4)
- PGK1 (phosphoglycerate kinase 1)
- PGK2 (phosphoglycerate kinase 2)
- PGM1 (phosphoglucomutase 1)
- PKLR (pyruvate kinase L/R)
- PKM (pyruvate kinase M1/2)
- PNP (purine nucleoside phosphorylase)
- Q6ZN92
- SAMHD1 (SAM and HD domain containing deoxynucleoside triphosphate triphosphohydrolase 1)
- SARM1 (sterile alpha and TIR motif containing 1)
- SMUG1 (single-strand-selective monofunctional uracil-DNA glycosylase 1)
- TDG (thymine DNA glycosylase)
- TPI1 (triosephosphate isomerase 1)
- TYMP (thymidine phosphorylase)
- UCP2 (uncoupling protein 2)
- UNG (uracil DNA glycosylase)
- UPB1 (beta-ureidopropionase 1)
- VCP (valosin containing protein)
- XDH (xanthine dehydrogenase)
